Organism: Homo sapiens
Source: Harmonizome dataset GeneRIF Biological Term Annotations
Set type: biological term
Association: gene-biological term associations from literature-supported statements describing functions of genes
Measurement: association by literature curation

Genes (222):
FBH1, S100A2, TP53BP1, PABPC1, HGF, DAPK1, BCL2L11, RARB, H2AC20, KIN, SERPINE1, SMAD7, PLK3, HK2, FBXW7, CXCL8, MDC1, SOX4, MAPK8, GSK3B, ITGAV, ABCB1, MIR340, TGM2, KMT5A,
XRCC6, DAXX, TP53, SNAI1, CUL4A, BORA, TRPV1, SMPD1, NFKB1, KLK7, KDR, DICER1, NUDT1, RPAIN, BCL2L1, MIR525, SUMO3, AMBP, LOC401131, CCNB1, IL1A, TXN, RXRA, TRIM13, TNIP2,
CDC14B, PARP1, COMT, FAS, PTGS2, WRNIP1, HSPB1, MYC, TERT, BRIP1, HLCS, CASP10, BAX, FAM168A, ERCC6, MOS, RECK, TNFSF10, PIDD1, BID, MIR203A, CDT1, MGMT, CEP164, ANXA2,
VEGFA, MMP2, DCN, CUEDC2, EGFR, PFN1, LGALS7, POLH, BRCA2, CALR, H2AX, ARRB1, MC1R, PIAS1, ESR1, DIABLO, MIR15B, SUMO2, REC8, PPM1D, CSF3R, COL1A2, DROSHA, TGFB1, CHEK2,
PABPC4, CDKN2A, ICAM1, MMP3, MDM2, IL33, TLR2, CASP8, TFF1, PTTG1, RARA, MMP1, APP, MMP9, CDKN2D, HSF1, HSPA4, IL18, MIR155, UVRAG, CASP3, CTNNB1, ERBB2, TRPM2, TPX2,
IL1B, HIF1A, KLK5, FOXO3, RAD51, JUN, TMPRSS2, XPA, PRKDC, HNRNPA1, NOTCH1, TTK, TK1, HSP90AB1, PTEN, ATR, XPC, MDM4, TNF, USP28, HOXB9, HIRA, RASSF1, MIR193A, INPP4B,
CRYGD, DTL, KLRK1, PTPRK, XRCC5, SPARC, PSMD1, ERCC8, COPS5, MIR34A, BTRC, SIRT3, PRKCD, DDB2, FOS, CAT, CRYAB, S100A8, ACTA2, MAP3K7, CRYAA, EI24, RHOA, CHEK1, CDKN1A,
POLQ, AURKA, NME1, FBXO5, PCNA, MRC2, BRCA1, CAV1, IGF1R, BBC3, RARG, CCL2, FMOD, COL3A1, SPINK5, NFE2L2, DCLRE1C, RNF113A, PI4K2B, REG4, AKT1, CXCL13, SAT1, IGF1, MIR449A,
HAL, DDB1, DEFB4A, GCLM, FLCN, ERG, CDC14A, RRM2B, MIR125B1, ATM, XIAP, RAC1, DCK, UIMC1, E2F4, IL6, APEX1, E2F1, MAPK14, PLAUR, ID3, CDC25A

Gene set: irradiation
